Organism: Xenopus tropicalis
Source: Gene Ontology annotations
Aspect: molecular function
Evidence codes: IBA biological aspect of ancestor

Genes annotated directly (1):
- angptl4 (angiopoietin like 4): enables, IBA

Further genes annotated to more specific terms (5):
- angptl3 (angiopoietin like 3)
- anxa1 (annexin A1 gene 1)
- anxa1.2 (annexin A1 gene 2)
- anxa2 (annexin A2)
- anxa3 (annexin A3)

GO term: lipase inhibitor activity
Binds to and stops, prevents or reduces the activity of a lipase, an enzyme that catalyzes of the hydrolysis of a lipid.
Identifier: GO:0055102
Parent terms: is a enzyme inhibitor activity
Child terms with annotated genes: phospholipase inhibitor activity (5)
